Organism: Homo sapiens
Source: Harmonizome dataset HMDB Metabolites of Enzymes
Set type: metabolite
Association: protein-metabolite associations by manual literature curation
Measurement: association by literature curation

Genes (34):
- APOA1 (apolipoprotein A1)
- PLB1 (phospholipase B1)
- MOGAT1 (monoacylglycerol O-acyltransferase 1)
- LIPE (lipase E, hormone sensitive type)
- APOE (apolipoprotein E)
- MGLL (monoglyceride lipase)
- LPL (lipoprotein lipase)
- APOB (apolipoprotein B)
- DGAT2 (diacylglycerol O-acyltransferase 2)
- MOGAT3 (monoacylglycerol O-acyltransferase 3)
- APOC3 (apolipoprotein C3)
- MOGAT2 (monoacylglycerol O-acyltransferase 2)
- PNLIP (pancreatic lipase)
- CPT2 (carnitine palmitoyltransferase 2)
- LIPA (lipase A, lysosomal acid type)
- APOA4 (apolipoprotein A4)
- CEL (carboxyl ester lipase)
- CETP (cholesteryl ester transfer protein)
- SLC27A1 (solute carrier family 27 member 1)
- LIPC (lipase C, hepatic type)
- PNLIPRP2 (pancreatic lipase related protein 2 (gene/pseudogene))
- APOA5 (apolipoprotein A5)
- PNPLA4 (patatin like domain 4, phospholipase and triacylglycerol lipase)
- LIPG (lipase G, endothelial type)
- CD36 (CD36 molecule (CD36 blood group))
- LIPF (lipase F, gastric type)
- MTTP (microsomal triglyceride transfer protein)
- PNLIPRP1 (pancreatic lipase related protein 1)
- CPT1A (carnitine palmitoyltransferase 1A)
- CPT1B (carnitine palmitoyltransferase 1B)
- DGAT1 (diacylglycerol O-acyltransferase 1)
- P4HB (prolyl 4-hydroxylase subunit beta)
- CES1 (carboxylesterase 1)
- PNPLA3 (patatin like domain 3, 1-acylglycerol-3-phosphate O-acyltransferase)

Set: TG(18:2(9Z,12Z)/24:1(15Z)/20:3n6)
Link: http://www.hmdb.ca/metabolites/HMDB52609
